microRNA set: GO0046060 datp metabolic process
Species: Mus musculus
Database: miEAA, miRWalk GO mature

microRNAs (3):
mmu-miR-9-5p mmu-miR-223-3p mmu-miR-190a-5p
